microRNA set: TMEM14EP
Species: Homo sapiens
Database: miEAA, miRTarBase mature

microRNAs (1):
hsa-miR-30c-5p
